Zbtb17 (zinc finger and BTB domain containing 17) (part 1 of 3)
Mus musculus, TFLink, small- and large-scale evidence

Targets (10301):
Commd2 Ube2m Sowahb Ctnnal1 Yipf1 Slc35h1 Zfp523 Rdh10 Stx8 Fkbp15 Capzb Nat8l Triobp Dnali1 Mtif3 Crebl2 Rpl9 Zdhhc9 Fgf7 Hmcn2 Niban3 Tmem106b Dnajc14 Zbtb16 Atf3
Rgcc Ccdc186 Copa Sqstm1 Sema5b Plcb4 Guk1 H2ac11 Tmem231 Septin6 Marf1 Pex1 Gpr25 Arhgap21 Gatd3a Dpp9 Igf1 Kmt2e Negr1 Zyg11a Gna11 Arhgef4 Rdh5 Herpud1 Slc25a16
E4f1 Ogfr Ccdc127 Sipa1 Abtb2 Nalf1 Saal1 Asb1 Desi1 Rab20 Zcchc9 Ints4 Pdzd4 Cnot7 Evi5 Ccdc66 Zfp711 Skic8 Polr2i Mrpl44 Gphr Ulk2 Vwf Csk Elk3
Lrp1 Trabd2b Otub2 Snupn Rarb Lman2 Crtap Zfp710 Zfp580 Sgce Elmo3 Polrmt Hmbox1 Map3k7 Unc5a Dyrk1b Epn1 Lrrc4b Zfp664 Arfgef2 Pih1d1 Pus7 Angpt2 Rfx7 Scnn1g
Map3k15 Nono Sir2l1 Pde1c Nlk Psmd9 Polr1c Ypel1 Socs7 Nr4a2 Mthfr Senp8 Comtd1 Armh3 Arid1b Ctnnd1 Trim9 Bambi Xrcc3 Arpc1b Kdm1a Ammecr1 Hspb2 Ipo13 Ammecr1l
Eif4ebp1 Rtf1 Ube2j2 Pip5kl1 Trim67 Heatr4 Depdc1a 9030612E09Rik Mpped2 Dr1 Ago1 Pnpla6 Chrnd Pum3 Kctd21 Sars1 Slc6a6 Exosc7 Lrrcc1 Mtln Slc9a9 Tube1 Castor2 Nudt22 Rbl2
Prr3 Arl5a Brcc3 Foxk1 Taok1 Vps51 Fcsk Nr0b2 Twf1 Rps6ka6 Clec16a Lnpk Insig1 Pcnx4 Brf1 Med15 Dus2 Usp1 Kif17 Fbxo30 Fam151b Als2 Sapcd2 Apba3 Rab7b
Prkg1 Dut Dpysl2 Cdc42bpa Pfkp Efr3a Macir Ndufa2 Pcsk4 Clcn2 Ppp1r14a Spaca6 Ankrd9 Socs5 Trmt61a Zfp266 Farsa Cacna2d3 Adamts8 Ovca2 Neil1 Zbtb12 Mcmbp Cog7 Sar1a
Sde2 Samsn1 Cdkn2c Cbfb Sbk2 Haus3 Atp8b2 Akt1 Itm2b Bcl7c Cdc42 Galnt17 Tmem117 Otub1 Slc35e3 Cln5 Aars2 Peli1 Cep295 Nthl1 Ddit3 Spred1 Cited2 Traf3ip2 Ankrd10
Pik3r3 Srp14 Fubp3 Cfap184 Lrp4 Zc3h11a Tnip2 Pask Sfswap Elf2 Mphosph8 Nr1d1 Spns1 Slc35b3 Aggf1 Nrp2 Fam43a Appbp2 Sbds Rps3 Agfg2 Hnrnph3 Adra1d Mcub Phf14
Bhlha15 Sec62 Shfl Gadd45a Rps12 Prpf38a Rasd1 Pnpla7 Zfpm1 Prr12 Abhd13 Tmem63a Dhx35 Mdp1 Ncaph Tln1 Dexi Prrt2 Heatr1 Rpl5 Cab39 Dlc1 Egfl7 Rpusd4 A530084C06Rik
Psmb1 Mroh1 Lta4h Spsb4 Ttc24 Naa38 Elovl4 Nkx2-2 Adamts10 Shox2 Dennd1b Rad21 Zbtb18 Nudcd2 Itpkb Fam227b Wdr13 Zfp3 Fhip1b Lancl2 Itpr3 Ppp6r1 Samd14 Notum Clint1
Setd1b Prkacb Pxmp2 Fam135a Fbxo2 Mdfic Cep57l1 Nme6 Zfp771 Gcnt4 Slc8a2 Zfp738 Larp4b Dgat1 Dlgap2 Trf Atrx Slc39a3 Utp18 Abtb3 Rab2b Cab39l Hpn Plekhb2 Dlg1
Lars2 Timp4 Urm1 Rtel1 Rbm7 Ost4 Ppp4r2 Selenop Vegfc Idua Zmiz1 Arrb2 Ric8b Chad Sgf29 Mier1 Txnl4a Sc5d Kcnip4 Bcl7a Atg2a Sgms1 Glod4 Zfyve26 Slc29a3
Zfp62 Zfp354b Tmed3 Smim30 Tbx20 Pold2 Ccdc157 Mettl15 Izumo1 Nyap1 Afg2a Ap4m1 Slc25a53 Tssk6 Ell Slc12a6 Tent5a Srsf6 BC025920 Tubb6 Pdpr Acsl1 Fam32a Epcam Tlcd3b
Cox8a Sun2 Arsk Oas1c Parp3 Ctdnep1 Drc1 Kcnh2 Pcdh18 3110001I22Rik Phldb1 Srrd Ccnb1 Slc41a1 6820408C15Rik Snai1 Gab2 Phb2 B3gat1 Pgam1 Noc2l Map4k2 Gap43 Tsen34 Peg10
Mrpl53 Tuba1a G6pdx Arl6ip4 Bsg Simc1 Btaf1 Gpat4 Zfp207 Tesk1 Smyd2 Vangl1 Dennd1a Nat10 Fubp1 Afmid Cntnap4 Alg6 Maged2 Adamts6 Stx7 Sbk1 Vac14 Inpp5a Mycl
Pnrc1 Manf Kyat3 Chmp7 Opn1sw Esx1 Gadd45g Rgs10 Ebpl Elmod3 Atg5 Drc8 Prep Sox11 Zranb1 Prepl Akap13 Ptpn5 Fbxl21 Etv6 Klhl15 Wbp4 Numbl Chst7 Mars2
Tatdn2 Pemt Alg11 Gabra2 Azin1 Mier2 Cbx7 Dnah9 Ecpas Atxn10 Rgs9 Trip10 Chrd Faim Igsf9 Kcnj4 Brat1 Actr1b Nmd3 Tceal8 Lrrc57 Slc35e2 Fis1 Ccpg1 Kat8
Spats1 Ccdc138 Lrwd1 Ush1g Ccdc141 Gpn1 Cnnm4 Rbm43 Bub1 Ankrd44 Inpp5f Foxj1 Phf6 Lrr1 Dbr1 Fam114a2 Col1a1 Osbpl9 Mcph1 Vamp3 Gh Gmnn Grb14 Pcid2 Spout1
Cnst Aven Nbeal2 Pigo Nuak1 Pde6d Poc1a Tpi1 Myh11 2510039O18Rik Pitpna Mtmr1 Dph7 Nol12 Gngt2 Gclm Fanca Lamb1 Tubgcp4 Zfp101 Trp73 Dpp8 Zfp746 Asns Trappc2b
Mapk9 Lyrm1 Ugp2 Chn2 Tubgcp2 Sgsh Chchd1 Gosr1 Rpl4 Emx2 Tmem131l Wdfy3 2410002F23Rik Ascl4 Prxl2c Drap1 Coq8a Cby1 Plpp6 Atp5f1b Tmem164 Dhrs4 Slc35a5 Rbp2 Rwdd4a
Ccn1 Mapk7 Hivep2 Cyp1b1 Ppt2 Tada1 Rps13 Hbs1l Ddx21 Nrf1 Prelid3a Pmm1 Rab11fip3 Polr2j Rpf2 Arvcf Supt4a Khdc4 Rnf185 Marchf8 Men1 Sugp1 Ski Slc15a2 Ifnar1
Actn2 Akr7a5 Camk1 Epas1 Gorasp2 Pwp2 5730522E02Rik Ankra2 Tmem248 Fgd2 Phkb Dbx1 Far1 Ssh1 Ankrd46 Tmem109 Prkd3 Tradd Rab37 Parp14 Fam8a1 Pdf Adsl Rpgrip1 Muc15
Optc Usp49 Vamp1 Meis1 Clasp1 Stxbp4 Malt1 Kif14 Inip Foxk2 Pnma2 Med6 Pms2 Cpt1a Actrt3 Ccdc51 Rps4x Ybx1 Lrrc8c Mllt6 Urb1 Antkmt Slc39a8 Atrnl1 Actr1a
Gpd2 Cdc16 Usp3 Efemp2 Rabep2 Rapgef3 Tsfm Rhbdf2 Stk4 Derl1 Lcorl Ubr2 Yipf5 Jkamp Mkrn1 Kcnd2 Ripor2 Fahd1 Iffo2 Cdk2ap1 Lsm1 Prss46 Pgpep1 Usp14 Socs4
Rhot1 Fbxo34 Asb8 Rnase4 Ltbr Hexim1 Mob3b Vcpkmt Tgds Dzip3 Tbc1d5 Ercc4 Ksr1 Map2k2 Ttll12 Wdr59 Manbal Ntmt1 Ncstn Rpap2 Prx Mlxipl Edem2 Adck1 Kdm4a
Klhdc10 Spcs2 Gm27029 Art5 Ddr1 Armc9 Chrm3 Nmt2 Ankrd52 Cul4a Bccip Rbm6 Ap1g1 Hnrnph1 Lin7b Mettl2 Rps19bp1 Phf5a Fdps Exoc7 Dhx9 Mterf3 Glb1l Cox14 Mki67
Adprm Amz2 Slc46a3 Tango2 Tm9sf4 B4galt3 Akap8 Kbtbd7 Zfhx2 Tmem87b Tle1 Kansl1l Pcdhgc5 Hook2 Ighmbp2 Zmym6 Dpy19l3 Pcmtd2 Hipk3 Arhgef2 Gria2 Zbtb44 Mpv17 Timcc Zfyve16
Tmem11 Galnt12 Slc2a13 Prpf38b Naa15 Chpf Fxyd4 Slc35g3 Pgbd1 Syngr2 Mettl24 Fmnl2 Psen2 Btbd17 Tap2 Cd3g Lamb2 Parp8 Abca6 Rnf41 Hmgxb4 Ephb4 Pars2 Fstl3 Rbm25
Ndufa9 Brd9 Tbcd Akr1b1 Scml4 Rnps1 Ankrd35 Cmc1 Hspbap1 Rhpn2 Adipor1 Krt77 Gbp4 Nr4a3 Rab2a Ccdc92b Dync1i2 Fdxacb1 Tbc1d1 Cmtm3 Caps2 Zfp672 Ppa1 Inafm1 Ascc3
Ablim3 Pkn1 Strn4 Dcun1d1 Sec11a Lrrc4c Mettl28 Tex2 Eif4e Ssmem1 Bag6 Kpna4 Rimbp2 Ripor3 Psd3 Txlnb Dolpp1 Tollip Zmym4 Ptch1 Msantd3 Ndufaf3 Ppp6c Cenpb Mmp19
Pggt1b Dnajc21 Adora3 Shank1 Crtc2 Zfhx4 Csf2 Muc20 Rusc1 Kif26b Sox6 Mphosph9 Cfap44 Rasgrp4 Gnptab Fam53a Jph4 Xntrpc Myzap Tigar Fkbp10 Insig2 Map2k4 Coa7 Hps5
Atp23 Snx18 Foxj3 Armc8 Atxn2l Arpp21 Bbs9 Krcc1 Tubb4b Klhl7 Kmt5b Tnip1 Tmem63b Relb Tmem245 Eif4a2 Atp6v0a4 Mllt10 Srebf2 Zscan29 Ap1s2 Tmem183a Afap1 Eral1 Taf3
Sertad4 H13 Wapl Otos Fam76a Slc23a2 Irak1bp1 Eya4 Frs2 Mphosph10 Adnp Nabp1 Pcyox1 Ect2 Mrps14 Pomgnt1 Dnm1 Lcn6 Or2w3 Otud3 Kdm8 Zranb2 Fbxl20 Tnik Vegfb
Sf3a1 Ercc6l Lrsam1 Atf7ip Setd3 Smad1 Dok4 Prkaca Tspan13 Tmem9b Tm2d3 Rpl30 Ttpal Vpreb1a Scfd2 Senp7 Foxl1 Atp10d Edaradd Spo11 Chchd6 Cd99l2 Grb10 Acbd4 Prdm9
Rph3al Cdkl5 Rbm48 Mfn1 Whr1 Synpo2 Jpt1 Ndufaf2 Mus81 Fzd7 Sox4 Ppp1r3d Cdk5rap1 Ciapin1 Grap Gm16253 Slc10a3 Rars2 Pkn3 Fam163b Junb Fam111a Scp2 Slc39a1 Fcho1
Camsap1 Bmpr1a Calcrl Ppm1e Jarid2 Sugt1 Egln3 Hsbp1 Tomm34 Cetn3 Foxs1 Pip4k2c Cenpp Fli1 Hnrnpa3 Gab3 Metap1 Nedd1 Rab35 Mrps15 Ppp4c Tsen15 Atp11b Acvr2b Tbl1xr1
Tra2a Ywhab Tasor Actg2 Otud1 Tmem143 Rab25 Rpf1 Mafg Best1 Nova1 Togaram1 Taf1a Pakap Mis18a Rai14 Suds3 Prss41 Ttc3 Zfp663 Npas2 Pigu Nmrk1 Tbc1d32 Cacna1a
Klf2 Abhd4 Hist1h2ap Zc3h4 Pdap1 Naa40 Sptbn4 Bhlhe22 Dnajc4 Ap4s1 Atp2a1 Dhx32 Kif26a Slc12a2 Eif2d Zfp661 Zfp512b Lamp5 Rad17 Rreb1 Samd10 Fbxo24 Tfe3 Runx3 Smpd5
Ndufv1 Trappc9 Larp4 Dvl1 Sf3b3 Ccdc134 Rnf38 Arhgdia Pym1 Cbx8 Ltn1 Dnai1 Ankrd6 Ppp3ca Socs1 Zfp605 Rdh11 Tbc1d9b Fank1 Eif3h Stk39 Rcor2 Ndufs6 Slc35b1 Lyrm2
Gstz1 Prkra Usp46 Apobr Ccny Cd274 Bcl2l12 Ppme1 Rictor Evx2 Ca12 Drosha Tmem161a Crip1 Pfkm Tnfaip8 Frmd6 Zdhhc2 Hoxa4 Wdr48 Phactr4 Recql Pfkfb2 Pih1d2 Rubcn
Acbd7 Poglut1 Carnmt1 Susd6 Gng13 Dyrk1a Col19a1 Ghr Zbbx Gm20532 Rab5if Cdc23 Mst1r Dtx3 Ncoa1 Defb42 Celf5 Prss36 Gprin2 Hoxc6 Smim20 Ccdc162 Spn Echdc2 Trp53bp1
Rbbp4 Chd8 B630019K06Rik Caskin2 Mbd5 Pcbd2 Cyfip1 Fbxo7 Tshz3 Polb Habp4 Cmtm6 Gsto2 Tmc8 Kit Acot13 Tmem184b Slc38a6 Hmgn2 Cdr2 Xrra1 Map3k14 Gstm4 Tnfrsf4 Gprin3
Cmtm4 Adcy7 Klf7 Lnpep Sh2b3 Tor3a Yeats4 Rxfp2 Mafa Zfand2b Smarcc1 Mfap3l Nenf Zfp949 Scrn2 Rcbtb1 Slc37a3 Nptn Fam220a Trub2 Stap1 Fbxl17 Bhlhb9 Phf23 Aurka
Pfdn5 Zpbp2 1810010H24Rik Cdca7 Kptn Iqcb1 Slc38a2 Tha1 Myh10 Mex3b Anapc11 Pfn2 Cyb5d1 Chek2 Exog Commd3 Snrpg Il7r Smc2 Timm8a1 Aaas Irf2 Lrfn5 Ppfia1 Trarg1
Prdm6 Ubxn2b Ncln Col6a1 Ubn1 Cep44 Usp6nl Tmed6 Rragc Fkbp5 Cpeb2 Acss3 Bbs4 Phf21a Dlg4 Zfp715 Ice2 Vti1b Trappc8 Gm10382 Ntrk1 Acot2 Slc43a3 Ube2n Cfap20
Nxn Ilf3 Misfa Uba3 Mpp2 Asb3 Metap1d Epha3 Rfx5 Ppp3cb Ankle2 Mgme1 Synrg Xpr1 Zfp612 Slc1a3 Rlf Mapk6 Ar Cystm1 Naa60 Stx12 Mtfr2 Rab28 Btbd10
Pgbd5 Cyp2ab1 Pcyt2 Klhdc8b Usp9x Cox7a2l Bak1 Fbxw4 Rnf121 Metrn Pitrm1 Mfge8 Gm26938 Prkag2 Ap3s1 Limk1 Wdr82 Tk2 Ramac Nemf Bcl2l2 Zw10 Ythdf2 Prrg4 Nhlh2
B3galt2 Pou3f3 Chic2 Ppwd1 Tdp2 Anp32a Padi6 Ddx46 Dna2 Cdc14b Atp13a3 Opcml Atxn7l2 Tgfbi Slc16a1 Gdi1 Taf13 Eps15 Pole Agfg1 Wdr43 Cpne3 Cyp2d22 Zbtb35 Pfkfb3
Katnal1 Aldh3a2 Tanc1 Rps6kc1 Mtss1 Fam174c Prps2 Cdk5r2 Efcc1 Fam161b Grin1 Nploc4 Plin2 Grpel1 Hic1 Tnfrsf12a Septin9 Rrm2b Nudt7 Steap2 Ipo7 Galnt2 Slc68a2 Tmem79 Slc25a32
Tsr2 Commd5 Ap5b1 Jmjd4 Washc1 Gm10392 Reep5 Pwwp3a Cradd Ube2t Vhl Zfp653 Atp8b5 Rhd H2ac22 Cstf2t Gng11 Sec23b Tmx2 Aldh4a1 Morc3 Vgll4 Nkain1 Kif20a Pecam1
Sag Elac2 Mertk Kiss1r Rpl36a Gna14 Dclre1c Ttll5 Ube2q1 Rab13 Map3k12 Leo1 Rasl11a Rmdn1 Ppdpf Col4a5 Ldb2 Jak1 Cmc4 Dhdds Pgk1 Tiam1 Rad54b Pcsk2 Cst3
Klf10 Gatc Trp53rka Plin3 Pcnx3 Chchd4 Pak1 Cbx1 Taf8 Mief2 Atp11c Rpl21 Lrrc41 Rpl38 Lypd6 Naa50 Gpld1 Klhl10 Cmtr2 Tafa3 Arl1 Lipe 2010109A12Rik Ube3a Tmem242
Wnt9a Cul5 Batf3 Mrps18c Gfod2 Ppp6r3 Ift25 Tex261 Tlcd2 Dtnbp1 Noct Gas1 Ppp3r1 Snx19 Eny2 Tyw2 Nsun4 Ift20 Gm28043 Atcay Fam98b Necab3 Max Angptl4 Igsf8
Pet117 Rgs17 Myt1 Homez Gpam Ube2w Lats2 Cux1 Afg3l2 Mzf1 Agpat1 Nnat Mrpl1 Lrrc42 Taf15 Bcap31 Adcy10 Cd59b Tbc1d2b Srgn Dguok Rnf138 Ankrd37 Dpep2 Tcam1
Noa1 Rnf168 Rexo2 Kyat1 Ccdc59 Mtcl1 Acox1 Aarsd1 Sp3 Klf16 Tbck Serhl Pnma8b Abl2 Sp1 Lyplal1 Tatdn1 A730049H05Rik Lrriq3 Ccz1 Adap1 Slc27a4 Tspo Gk Polr2l
Inka2 Ahcyl1 Ephx1 Dtymk Mmgt2 Tor4a Strada Dcst1 Atl1 Cimip2b Gins4 Med21 Eif3f Tmie A930002H24Rik Mettl8 Zfp597 Cdh6 Mapk3 Rab3gap2 Gm10717 Polr2f Snx30 Bod1l P4ha1
Snrnp70 Snrpe Wdr26 Tmem214 Sec14l1 Lysmd3 Tmed9 Ocrl Ctnnb1 Nop16 Hnrnpa1 Arhgef26 Pnkp Atp1a1 Asl Cenpf Tceal9 Slc60a1 Ssu72 Rpl12 Nlgn3 Pcca Qki Faah Tram1
Gng5 Cxcl2 Adgrb3 Dennd2c Ythdf3 Trmt10a D16Ertd472e Zfp606 Tdrkh Bach2 Daam2 Zfp759 Ndufs3 Stim2 Eif2b5 Arg2 Myo9b Ubn2 Gskip Pcbp2 Pdcd11 Tmpo Fam133b Pcgf1 Ube2g2
Lnx2 Paqr3 Rad51d Clpp Ndufv2 Pum1 Itgb3 Zfp607b Prkg2 Fabp12 Rab6a Tbca Ylpm1 Reep3 Ptp4a3 Cblc Slbp Tmem19 Fam117b Rgs9bp Grpel2 Cops4 Orc5 Riox2 Trappc6a
Slc4a2 Trak2 Naa25 Ptbp1 Rab15 Pmp22 Timm8b Ank3 Gtf3c5 Crem Zdhhc5 Cactin Epc2 Ptpn2 Stat5b Pop7 Arcn1 Serac1 Rpl17 Btc Acin1 Fchsd1 Cbx2 Hdac10 Cacnb2
Larp7 Rps5 Smox Ttc39d Plat Mllt1 Psmb2 Lmntd1 Cacna1e Itgb3bp Rbm14 4930553M12Rik Erp29 Slc39a14 Tcf12 Dbt Flt1 Harbi1 Qtman Rpn1 Preb Cblb 4921504E06Rik Vrk2 Selenok
Timp3 Dnai4 Hpcal4 Taf5l Tbp Dock4 Kremen2 Polr2d 4930404H24Rik Serbp1 Msantd2 Mms22l Mpzl1 Wdr89 Fadd Trim28 Fhip2a Mkrn2 Adgrl3 Trim32 Dnajc10 Prpf19 Iftap Zfp574 Acad10
Ypel5 Phlpp2 Slc1a4 Rusc2 Sipa1l3 Ttc7b Slco5a1 Nectin2 Abhd14a Syf2 Mtmr10 Il17rd Glul Cldn19 Nt5c3 Kdm5b Zfp110 Mapkapk2 Glyr1 Ube2d2a Med24 Ip6k1 Mlip Trafd1 Xylt2
Tk1 Map3k11 Qtgal Uck2 Cdkal1 Pcf11 Zfp446 Lefty1 Cep350 Cep120 Nucb1 Syn1 Fut2b Lrrc49 Nme7 Gemin7 Anxa5 Tbxas1 Ubc Samd4 Akirin2 Wdfy2 Gm5627 Mms19 Pard6a
Poglut3 Glis3 Dock5 Siah2 Hmx2 Crtc3 Slc39a13 Zkscan5 Lrfn4 Ildr2 Hmgcl Fhl3 Cadm1 Aif1l Cacng2 R3hcc1 Mypop Hivep3 Acss1 Sgo1 Hps1 H2bc22 Tcaim Fbxw10 Cox19
Cntln Minpp1 Spg7 Dazap1 Mrpl52 Cfap299 Mrpl48 Tmem167b Tmem151a Cox11 Nr2f6 Cfap58 Cdk7 Adamts3 Rps17 Mettl27 Clcnka Cap1 Dcaf10 Rap1gds1 Cntrl Pxn Trim23 Evi5l B3galt6
Psip1 Tmem217 Pmpca Osbpl11 Prkar1a Bloc1s3 Ufm1 Rnf220 Osbpl8 Atp9a Stk40 Orc1 Ifnar2 Zcchc2 Pfkl Cdc73 Bfar Clk4 Hmox1 Rnf103 Rrad Tsacc Sdcbp Ints6 Shisa4
Fbln7 Qtrt1 Iqch Litaf Ubash3a Zfp213 Ccrl2 Hmgcr Cstad Stat6 Map4k3 Clcc1 Gm9776 Sfxn2 Med28 R3hdm1 Lrba Trpm8 Fam181a Hes5 Pkdcc Wwp1 Slc25a40 Cbln3 Gpn3
Brd7 Krit1 Gga3 Rcc1l Rbm38 Sar1b Gfra1 Wif1 Rcc1 Lhx9 Osbpl5 Snapc3 Vwa8 Mroh8 Kcnj15 Slc39a10 Slc45a4 Zfp335 Atp1b1 Llgl1 Pygb Thap4 Dpysl3 Ptpn1 Mia
Csnk2b Dnajc5 Ccn3 Gm21985 Dnase1l1 Mast4 Exosc9 Surf1 Disp2 H3c1 Nrg4 Zfp830 Eva1c Edc4 Gm5475 Hadh Amz1 Thnsl2 Srsf5 Dip2b Psmc2 B4galt1 Park7 Tyw3 Mettl25
Cdk5 Phpt1 Slx4ip Mmd St13 Prkar2a Ralb Kctd17 Smo Ldlrap1 Fam199x Ranbp6 Atg101 Zfp687 Odr4 Cpe Relt Hars2 Cep126 Dok5 Blvra Psd Sox1 Azgp1 Bcan
Coprs Kdg4 Tor1a Slc6a1 Cwc22 Cdh23 Bcl6b Sv2c Dym Wdr53 Tbc1d7 Rnf128 Gata3un Slc7a1 Ireb2 Tbc1d10b Gnai3 Wsb2 Senp5 Msmb Ppfia2 Rmnd5a Abhd15 Psmc5 Kifc5b
Hexim2 Trim24 Ggn Sprtn Arhgap9 Arhgap6 Fblim1 AA474408 Spata2l Acad9 Pdp1 Slc35d1 Traf3 Gbf1 Pfkfb1 Mdga2 Vps37d Zfp637 Marchf7 Metap2 Ppm1f Prkag3 Igf2bp2 Etnk1 Stk38
Mettl4 Oaf Serpini1 Eef1a1 Creb1 Lrtm2 Tnks Fmr1 Dpp6 Nosip Trmt11 Lrp11 Tle6 Babam2 Rgma Timm10 Zdhhc23 Emb Zdhhc13 Stard7 Sbno1 Slain1 Tgfbrap1 Zdhhc7 Gpr88
Tead2 Trmt1 Yme1l1 Iars2 Wdr47 Pak2 Cpq Phrf1 Klhdc9 Sec16b Klc4 Spice1 Mfap3 Ppp1r9b Hyal3 Med12 9130213A22Rik Esco2 Dpy19l4 Ado Rsbn1 Dlat Lrig2 Grhl3 Zbtb33
Mbd3 Dcaf15 Ficd Zc3h3 Bahd1 Fez1 Tmtc2 Urb2 Sik1 Cyp4f13 Ulk4 Slc66a1 Hoxb13 Snrpa1 Nt5c3b Asah1 Rinl Arhgdig Pabpc1 Mtch2 Espn Cmc2 Lrp12 Prodh2 Sart3
Eya1 Nrbf2 Wnt5a Mark3 Atrip Sav1 Ktn1 Pigb Spdye4b Cert1 Clk3 Nkd1 En1 Rpl34 Ttll1 Kif23 Slx9 Prdm1 Rnf126 Pigq Plp2 Trmu Tcirg1 Creg1 Ccdc112
Rpl11 BC106179 Mis18bp1 Ptpn11 Pcdh7 Ube2v1 Sesn2 Ttc21a Arhgap4 Szrd1 Stxbp2 Ppp2r1b Nsd3 Mgat1 Rps6ka5 Irf1 Rab3ip Eloc Lsm14b Frat1 Mgat3 Sec11c Uqcc5 Pacrg Hif3a
Rplp0 Dnal4 Pigm Dcun1d5 Cyp4f16 Tmf1 Get4 Mrfap1 Nup85 Dstyk Dffa Bckdha Ncaph2 Git2 Armcx4 Ing1 Glipr1l1 Paxbp1 Tmem35b Gnl3l Ap1g2 Gnai2 Traf3ip3 Prcp Pik3r4
Wdr1 Kat7 Gatad2a Dars2 Ptpn14 Fermt2 Arhgap23 Ythdf1 Ccm2 Plxnb1 Zfp942 Topbp1 Thop1 Crls1 C2 Btg3 Rps6kl1 Ncald Tbkbp1 Wdfy1 Srd5a3 Nicol1 Speg Shprh Lin37
Myl4 Stk17b Fastk Slc35e1 Flywch2 Cenpv Usp53 Cnot4 Abcg2 Ccnt2 Arsg Kdm3a Mtcl3 Jun Dynlt3 Ank Etv4 Ndufaf4 Camkv Arpc3 Ern1 Selenoi Apaf1 Syt17 Tmem178
Htra2 Hmgb1 Hsdl2 Fam222b Rtcb Icam2 Zdhhc24 Garin3 Dll3 Pcmt1 Rbm33 Gm43738 Nebl Srl Snca Tbce 2310033P09Rik Cebpg Fgd5 Stk3 Rasl11b Rnf26 Uqcc2 Unc50 Usp24
Psrc1 Spred2 Ampd3 Dnajc15 Pcdh17 Prickle3 Exosc2 Slc5a3 Uri1 Pbld1 H2bc7 Slc25a3 Gars1 H1f4 Orc3 Wbp2 Rdm1 Pex5 Dgka Slc9a5 Cep128 Pknox2 Ube2g1 Rnf187 Ccl25
Ston2 Thap7 Hoxc10 Xkr5 Rock1 Mboat7 Nol7 Fut8 Rcsd1 Arrb1 Dynlt2b Vma12 Gm5617 Tpm3 Dhrs7 Tpmt Slc35f6 Prkcq Bnc2 Wdr83 Strn3 Nhp2 Arhgap1 Ahcyl2 Chmp4b
Dennd4a Ints9 Fbxl3 Psmb10 Zranb3 Pus1 Ubox5 Jak2 Nherf1 Zwilch Gmpr2 Necap1 Sh2d1a Apba1 Zfp458 Zfp524 Pde10a Alas1 Mcm4 Tcf7l2 Fbxw8 Mb21d2 Phyh Tcf25 Ube2f
Eef2kmt Chd1l Nup42 Hes7 Cnppd1 Apol8 Tmed10 Ube2r2 Ptrh2 Lpp Rnf182 Edc3 Oprl1 Macrod1 Plekha2 Nap1l4 Me2 Snrnp40 Rnf115 Rfc2 Ppil4 Psma1 Ccnd3 Rps6kb1 Med19
Mrpl21 Sh3glb1 Tprn Fam120b Wdr6 Rpa3 Nadk Wdr7 Cmbl Med12l Pgrmc1 Oxsr1 Dhcr24 Ywhah Dnajc18 Robo2 Pdia5 Arhgap22 Spcs3 Pi4kb Porcn Tfb1m Ppp1cc Klhl28 Lipa
Papss1 Rab5a Ubxn6 Zc3h12b Kank2 Gm10643 Nek11 Fbl Mpdu1 Rac1 Fate1 Cycs Dnajc6 Moap1 Scyl2 Trpm3 Otud6b Eif2ak2 Herc4 Cntn2 Cyba Ddb1 Foxm1 Copb1 Pate2
Pdlim7 S100a1 Acbd3 Slc30a9 Rbpms Wdr62 Selenow Rfx1 Enpp2 Pacs1 Eeig1 Mgst3 Plxna3 Zeb2 Vmp1 Atp1b3 Nemp2 Ankzf1 Rxrg Abi3 Cxxc1 Atp6v1c1 Urad Brix1 Il1r1
Sez6l Gspt1 Susd2 Ecd Psmd6 Ttc13 Snrpa Pltp Lmtk3 Erc1 Tnfaip1 Ark2c Capn1 Dedd2 Plaur Ust Bscl2 Stk26 Inka1 Ciao3 Ago3 Fhl4 Abcf3 Alg12 Prmt7
Drg1 Cfap410 Tex30 Paqr5 Smpd1 Mtf2 Smim13 Rapgefl1 Cdc26 Kcnj2 Bola2 Tmem170 Prkab2 Mcf2l Saxo4 Cep97 Xpo5 B4galnt1 Abcb7 Mfng Scd2 Mrpl13 Sh2b1 Dync2h1 Lage3
Retreg3 Abcg1 Pias4 Polr1d H3c2 Dipk1c Ssbp2 Rbm12b1 Spc25 Lix1l Pik3ca Polh Reep2 Angptl1 Pus10 Cog8 Stn1 E130116L18Rik Irf9 Rorb Fancd2 Zbtb7c Lrrc3c Abca7 Eaf2
Frmd4a Anapc5 Pld4 Api5 Tlcd3a Fzd4 Dlx5 Ddx41 Tmem62 Actb Gm29394 Cdc40 Esrrg Tomm20 Arc Cdh18 Icam1 Pom121 Usp43 Atg4d Srcap Cnpy2 Cacfd1 Spin1 Hycc1
Kcnk10 Hspe1 Capn11 Ensa Plekhj1 Rasa4 Lhx4 Sertad3 Hoxa3 Rabl3 Abl1 Slc26a11 Ciart Trmt112 Hilpda Tmtc4 Tle3 Cbarp Daglb Rbl1 Aste1 Gli2 Cry2 Arhgap26 Supt6
Tbc1d2 Tbc1d13 Pcbp1 Dlgap1 Styk1 Nhs Rnf145 Oplah Arhgap31 Iqsec1 Asphd1 Plcb3 Gm7008 Pds5b Olfml3 Uhrf1 Rita1 Ublcp1 Lipt2 Mlxip Catsperz Itga8 Bub3 Kmt5c Trip6
Apobec3 Zmym1 Gcnt1 Xk Zfp740 Srf Efr3b Cbl Actr3 Psmd8 Lbh Syne3 Rnasel Tmem59l Dennd2d Shisal1 Mpc2 Gm11042 Polr1has Smim11 Slc48a1 Actc1 Gm12830 Garin5a Ssbp3
Zbtb6 Rasgrp1 Bin2 Flt3l Snrnp25 Hdac6 Slf2 Ints11 Dip2c Bin1 Nudt6 E030030I06Rik Spink10 Smpd3 Vat1l Afp Rfxap Mapk8ip2 Slc25a23 Slc71a2 Efl1 Dus1l Grina D2hgdh Crlf3
Plekha1 Cdk4 Gm10845 Lrp8 Ankrd26 Katnb1 Sgk1 Ssh2 Romo1 Dnaaf2 Man2a1 Dtd2 Idnk Pomp Rap2a Ostn Map4 Cdip1 Taf1d Plcd3 Sfmbt1 Bmp7 Gprin1 Chmp1b2 Rnf213
Ctnna3 Arsj Myadml2 Ddx50 Gatad2b Htatip2 Selplg Hpca Capn9 Hagh Ddx6 Fgfr3 Klhl9 Bcl9l Zfp408 Hsd17b10 Yipf4 Sema3b Dgkb Kcnma1 Cenpt Kirrel3 Pla2g1b Eed Nol9
Kctd6 Edil3 Ash2l Orc6 Upk1a Slc35b4 Desi2 Fam221a Homer3 Lmbrd1 Tnfrsf1b Smim33 Mrps31 Stradb Yipf3 Zfp27 Ubtd2 Ap1ar Bcl6 Syt11 Polr2a Lgr5 Mrtfa Ift57 U2af1l4
Ntn3 Fip1l1 Plau Rhpn1 Agrp Dolk Pkib Adprs Zfp189 Dnah14 Kcna7 Stam2 Pacsin2 Slc24a3 Abcb4 Telo2 Iqck Leprot Tmem229a Cnot6l Plcl2 Hars1 Ctsd Kctd18 Plk3
Sun1 Syde2 Napa Tcea1 Commd10 Itga4 Crlf2 Slpi Arf1 Unc13a Sidt1 Mblac2 Zpr1 N4bp2l1 Gabbr1 Camta1 Bcl9 Rmnd1 Rimklb Gamt Pdrg1 Pik3cg Spopl Cldn12 Ppm1k
Itga9 Wdr90 Ctsa Mettl6 Milr1 Angel1 Zbtb48 Tmem128 Smc5 Bivm Pebp1 Samm50 C1qtnf4 Usf1 Muc1 Ptges3 Atp8b4 Kdm5c Snrpd3 H4c1 Cdk1 Ezr Tob2 Alx4 Ikzf3
Clta Plag1 Cyb5b Kctd5 Col11a2 Slc1a5 Siah1a Mettl13 Dnaaf10 Pomt1 Kif2c Rgs3 Lsm12 Zfp84 Msh3 Tpcn1 Plekhm1 Pde3a Gfer Klhl12 Wwox Nip7 Arf2 Rufy3 Tshz1
Atxn1l Cilk1 Zc2hc1a Get1 Ascc1 Ankrd13a Myo18b Zfp748 Pik3r2 Riiad1 Lsm10 Aco2 Txndc15 Ctdp1 Clcn7 Phf21b Gnas Id3 Dnajc9 Stk11ip Rbms1 B3galnt2 Fancl Ttc28 Ucp2
Denr 6430548M08Rik Shld1 Ppp1r12a Tle2 Tceanc2 Gm44503 Scai Ubqln4 Nfkbiz Fbxo22 Ttc41 Rnf31 Ankrd13b Tulp4 Srpk2 Dhcr7 Psmd7 Cdk12 Fam204a Ppp5c Sdf2 Igsf11 Mdm2 Meiob
Sco2 Tsga10 Tcea3 Cd164 Suclg1 Psme3 Hcfc1 Nfyb Golt1b Nos1 Elk4 Vwa3b Emx1 Mob1b Tbc1d24 Nek1 Eif4g1 Parl Rnf10 Arhgap20 Lypd9 Bola1 Arid3b Tpm2 Ipo4
Prr36 Sephs1 Ssc4d Tcerg1 Tm9sf1 Pink1 Klf11 Gpr161 Gtf2e1 Dock9 Lins1 Znrf2 Sit1 Timm44 Poglut2 Cfap300 Slc25a19 Zfp36l2 Vstm2b Enho Cerkl Abca5 Hcfc2 Zfp799 Fbxo5
4930524J08Rik Ccna2 Rbis Usp37 Themis Mettl9 Acvr2a Plk1 P4hb Srrt Chst9 Tet2 Ssx2ip Axin2 Topors Ugdh Ccni Polr1e Fcho2 Adss2 Isy1 Pdcd4 Taz Btf3l4 Tmem200c
Trp53rkb Slc66a3 Cmtm7 Siral2 Grin2c Lad1 Bcap29 Get3 Strip2 Abcc10 Ap2a1 Rb1 Fpgs Myl6 Snrnp27 Stox1 Ccer2 Tcaf1 Cers2 Cpox Nedd9 Erbb2 H2ac8 Usp4 Ggps1
Uvssa Coro7 Twsg1 Ccnyl1 Cep76 Gm9978 Marchf4 Ccdc28b Sdhaf2 Slc25a38 Hk1 Phf19 Ep400 Meig1 Zfp536 Rbm19 Sh3pxd2a Etfdh Rtf2 Sh3bgrl2 Cwf19l1 Ppargc1b Hipk1 Hsd3b7 Retreg2
Gpbp1 Nr2c2 Ermap Rps2 Stx11 Ipo11 Slc6a9 Angptl2 Synj2bp Lrrc8b Zcchc14 Myo1h Rpp14 Derpc Cotl1 Ccdc80 Gga2 Bfsp2 Atp5mc2 Map2k6 Epm2aip1 Dscam Bmal1 Sema4c Nid2
Ogg1 Ist1 Luc7l2 Heca Sccpdh Atg7 Wrn Myl2 Ralgds Kazald1 Ccdc74a Alg3 Cenps Arid4b Fam174b Zfp882 Aifm2 Ap1s1 Ppp1r15b Hoxc8 Asrgl1 Efcab14 Flnb Rbm22 Ppm1h
Nsun7 Arhgap10 Tacc1 Tdrd7 Trpc1 Or2w3b Hpf1 Top3b Upp1 Psmg3 Psmg1 Wdr73 Srsf9 Zfp593os Thsd4 Wdr5 Xpo6 Traf5 Nopchap1 Slitrk2 Hmgxb3 Lrrtm3 Ndufa13 Ubp1 Elp5
Slc35e4 Manea Ptgr2 Mipep Slf1 Adam9 Sbf2 Ggnbp1 Chid1 Ube2k Clca3a2 Ssbp1 Itpk1 Prkag1 Lck Tiam2 Lynx1 Pole2 Snai3 Tomm40l Cfap74 Adar F2r Timm22 Crybg1
Abca3 Prdm15 Plpp4 Pdk3 Abhd17c Trim16 Gtf2h2 Bola3 Gm2a Commd6 Eif1 Lin28a Nnt Plcb2 Rassf8 Dmxl2 Nup214 Rusf1 Lhfpl3 Dnajb12 Endou Sphk2 Nefh A930033H14Rik Txnrd3
Tmem230 Shb Pgap2 Slc4a11 Plpp7 Gm5134 Rundc1 Proser2 Agtrap Ddx23 Ece2 Nacc2 Acad12 Sox13 Tpra1 Hprt1 Ccdc163 Pcolce Eif2s2 Cdk19 Flot1 Mfsd2b D930048N14Rik Slc35g1 Mcu
Capza2 Mia3 Shisa9 Npff Oaz2 Cdca5 Syt8 Ccnl1 Crygn Dad1 Angpt1 Tmco6 Apbb1 Slc15a4 Nsmf Mprip Borcs5 Xrcc6 Epo Micos10 Hif1a A730061H03Rik Rbm27 Sptb Ica1l
Izumo4 Gpr176 Tpp2 Zfp827 Ano2 Ift52 Spats2l Uchl1 Hras Pak1ip1 Agpat3 Lrguk Stat5a Natd1 Podnl1 Pomt2 Cbfa2t3 Ogfod1 Ofd1 Mrpl49 Nt5m Stkld1 Med9 Nxpe3 Ipo5
Arid3a Ly6k Lurap1l Lurap1 Nyap2 Atp6v1e2 Cfap298 Golga4 Ablim1 Pex12 Vps13a Dhx30 Cebpzos Lrp6 Inafm2 Arl14ep Trim21 Synpo Eif2b4 Dlx1 Hsp90ab1 Bnip3l Rrp36 Nat8f1 Styx
Snapin Egln1 Ssb Tnk1 Ldlrad3 Sox21 Dcps Mat2a Tmem40 Slc6a4 Rbpj Tada2b Pygo2 Zfp395 Aqp11 Fkbp14 Mpp4 Ppp3cc Pafah1b3 Col12a1 Gbp8 Msl3 Mei1 Dpp3 Map2
Tmem132d Skp1 Cbs Sord Zfp267 Abhd10 Tbc1d12 Gmfb Cdk9 Evi2b Slamf6 Eif4ebp2 Sh3rf2 Cops2 St3gal6 Tarbp2 Pcolce2 Tmem203 Fktn Pnkd Pole3 Vma22 Pdlim2 Nudt5 Chac1
Gm21981 Arpc5l Ugt1a6a Atad2b Pheta2 Vcpip1 Irf3 Pttg1 Nsd2 Anp32b Nckap5 Pithd1 Entpd1 Cdt1 Sema6c Cxxc4 Mtx2 Eif2ak4 Stk24 Haus2 Cstb Pkp2 Osbpl10 Ptprk Jdp2
Tra2b Plekhh1 Piezo1 Dnaja3 Pdcd2l Focad Acp5 Slc25a22 Snapc5 Srek1ip1 Slc4a5 Nudcd1 Lrrc8d Cep89 Pdia3 Dlgap4 Apoo Nkain4 Stk35 Cramp1 Nubp2 Nfxl1 Gmip Tmem126b Nelfa
Sin3a Ppp2r1a Tcte2 Ubb Nub1 Arl3 Ppif Sfrp2 Atmin Ago2 Tomm6 Hddc3 Ro60 Dmap1 Serinc4 Tmem116 Hid1 Mon1b Slc35a2 Hnrnpl Erlin2 Prr7 Pbx1 Sco1 Thoc1
Gjc1 Gsta4 Ogfod2 Mtg2 Rps16 Mrpl12 Arf3 Cdc42ep5 Spmip7 Tbc1d31 Polr2e Dusp16 Tgfb1i1 Brms1 Chd2 Celf1 Dcaf7 Paqr4 Rad51 1810049J17Rik Appl1 Whrn Gnl2 Snw1 Dctn3
Rab39b Dcp1b Zfp184 Gimap1 H2az2 Banp Acvr1 Med11 Ube3d Nek7 Copg1 Tspan3 Aspscr1 Ano6 Eef2k Amfr Thoc2l Ston1 Sphk1 Sall4 Cntd1 Ndufc1 Wasf2 Fer1l4 Esrra
Mecom Mymx Plekhd1 Smim12 Mnat1 Spry1 Camk2b Slc14a1 Tmem39b Gtf2e2 Dab2 Syt12 Tlk2 Plbd1 Spata13 Zfp114 Tsg101 Lin7c Ska3 Map3k20 Ccdc171 Anxa1 Ntrk3 Wwc2 Shkbp1
Kif11 Prmt6 Ncoa5 Psph Gm43517 Zmym3 Alg2 Polr3c F8 Dnajc25 Gabpb2 Hvcn1 Trim26 Nxt2 Cyp4v3 Tfrc Cdyl Lat C2cd4c Nipal2 Gdpd1 Prr19 Nudt16 Nsmce4a Tnfsf9
Trabd Elf1 Mettl1 Mpnd Trim11 Chrac1 Mettl16 Zfp287 Utp15 Bnip1 Eif4h Crkl Kcnn4 Sim2 Pdia6 Ccnf Rcan1 Ing2 Plekhh3 Nit1 Mansc1 Lrp2bp Kctd13 Ap2a2 Trdmt1
Rnf20 Nxph3 Podn Gcn1 Psmc4 Hnrnpr Snx16 Gm10306 Odf2 Col6a3 Dvl3 Slc25a13 Cstf3 Pcdhgc4 Fbxo38 Larp1 Osbp Tsen54 Usp32 Sacs Tada3 Ccdc148 Nxf1 Arhgap24 Rprd2
Has2 Stk32c Abraxas2 Dhx38 Hacd2 Galnt11 Mul1 Cul2 Atxn7l3b Casp9 Cttn Fkrp Ube2e1 Tet1 Trip13 Asxl2 Map2k3 Klf5 Zfp563 Pgd Ecel1 Lrpap1 Gna13 Orai3 Mdfi
Zfand4 Commd7 Cep55 Gdpgp1 Slc25a18 Arf4 Pfdn4 Thbs3 Ube2d3 Dcaf13 Cend1 Ndrg3 Trmo Cpeb3 Fxn Bspry Cenatac Nek3 Capn15 Sod3 Tenm4 Timp2 Prss32 Phf3 Rps15a
Noc4l Cgn Psmd5 Col9a2 Atoh7 Kcmf1 Slc10a7 Abtb1 Dgki Gstm5 Mfap1b Slc12a7 Ap5m1 Bach1 Trappc11 Hipk2 Gsk3b Cpsf2 Ptpre Gtf2i Arhgap45 Vps37b Fabp7 Irs1 Ddx31
Sf3a3 C730034F03Rik Psmc6 Cep135 Rrm2 Glud1 Unc79 Ccdc12 Rps25 Trappc6b Rbm10 Ndnf Hepacam2 Marveld1 Pbrm1 Fam98a Gltp Atp5pd Espl1 Sanbr Sez6 Klrb1c Pnpt1 Dnm3 Dab1
Trp53bp2 Calcoco1 Slc36a1 Klhl18 Brox Fa2h Sh2b2 Zcchc7 Pja2 Arpc1a Mtpn Plxdc2 Tlk1 Pepd Sdhc Cwc27 Phlda3 Ptger3 Ppp1r37 Stxbp5 Gosr2 Spon1 Nme4 Rnf146 Cct5
